intellectual developmental disorder, X-linked, syndromic, Gustavson type
Homo sapiens, GenCC gene-disease validity submissions

Identifier: MONDO:0010661

Genes (1):
- RBMX (RNA binding motif protein X-linked): moderate (x-linked, PanelApp Australia) PMID:25256757 PMID:34260915; supportive (x-linked recessive, Orphanet) PMID:37277488
